microRNA set: alpha-beta T cell differentiation (GO:0046632)
Species: Mus musculus
Database: miEAA, GO Annotations indirect mature

microRNAs (66):
- mmu-miR-491-5p
- mmu-miR-463-3p
- mmu-miR-1192
- mmu-miR-295-3p
- mmu-miR-291a-3p
- mmu-miR-541-5p
- mmu-miR-126a-5p
- mmu-miR-7b-5p
- mmu-miR-669a-3p
- mmu-miR-210-3p
- mmu-miR-30e-5p
- mmu-miR-344e-3p
- mmu-miR-449a-5p
- mmu-miR-495-3p
- mmu-miR-15b-5p
- mmu-let-7b-5p
- mmu-miR-669b-5p
- mmu-miR-322-5p
- mmu-miR-302a-3p
- mmu-miR-3102-3p
- mmu-miR-669a-3-3p
- mmu-miR-296-3p
- mmu-miR-410-3p
- mmu-miR-302d-3p
- mmu-miR-195a-5p
- mmu-miR-5116
- mmu-miR-3093-5p
- mmu-miR-374b-5p
- mmu-miR-5125
- mmu-miR-3085-3p
- mmu-miR-1264-3p
- mmu-miR-17-5p
- mmu-miR-3963
- mmu-miR-1907
- mmu-miR-340-5p
- mmu-miR-344d-3p
- mmu-miR-26b-5p
- mmu-miR-129-5p
- mmu-miR-302b-3p
- mmu-miR-301b-3p
- mmu-miR-129-1-3p
- mmu-miR-24-3p
- mmu-miR-3064-5p
- mmu-miR-3110-5p
- mmu-miR-324-3p
- mmu-miR-2183
- mmu-miR-1958
- mmu-miR-150-5p
- mmu-miR-19b-3p
- mmu-miR-425-5p
- mmu-miR-105
- mmu-miR-412-3p
- mmu-miR-16-5p
- mmu-miR-149-5p
- mmu-miR-224-5p
- mmu-miR-129-2-3p
- mmu-miR-669o-3p
- mmu-miR-687
- mmu-miR-294-3p
- mmu-miR-497a-5p
- mmu-miR-703
- mmu-miR-15a-5p
- mmu-miR-1983
- mmu-miR-345-3p
- mmu-miR-1912-3p
- mmu-miR-5127
